FOXI3 (forkhead box I3)
Homo sapiens, ChEA3 tissue library, skin

Content: genes co-expressed with the factor in samples of this tissue

Co-expressed genes (300):
STAC2, AC073135.3, FBN3, ADGRB1, GRM1, RP11-393K19.1, RP4-730D4.1, AC080125.1, SLC32A1, BNIP3P36, RP11-200A13.3, AC006499.4, RP11-69H14.9, RP11-451H23.2, RP3-437C15.2, OR51A6P, SCGB1D5P, OR6M3P, AP000435.3, BNIP3P30, NIPA2P5, MRGPRG, USP17L12, USP17L19, USP17L21,
RP11-735A19.2, SLC9B1P3, OR6K2, GPRASP3P1, FAM231A, AC136352.2, NOS2P1, OR10T1P, REXO1L2P, VN2R10P, OR52M1, CICP2, TAAR1, OR5D14, OR51G2, GGTLC2, CTD-2022H16.3, GS1-590J6.2, NIPA2P1, RP11-81M19.1, PPP1R26P2, NOS2P2, GGTLC3, OR2AJ1, RP11-129H15.4,
RP11-356C4.6, TRIM51HP, RP11-44K6.5, MRPS17P9, SOCS5P1, NTF6G, GGTLC1, OR5H15, TFAP2D, SOCS5P2, RP11-339F13.2, APOA5, CYP2D6, FAM90A17, AC020915.2, OR1N2, OR2AG1, SPATA31E1, RP13-75G22.1, DYNC1I2P1, ART1, PHKG1P2, PCDHA14, PMM2P1, RP11-382B18.3,
RP11-626K17.5, GMCL1P2, TRIM43CP, RP11-44F21.4, SLC22A7, KRT18P29, PRELID3BP6, AC139712.2, RP13-395E19.2, CICP9, LHFPL7, GPR25, GPR148, USP17L15, KRT18P54, RP4-614C10.4, KRT8P35, RP11-616L12.4, HMGB3P6, RP11-637O19.3, TDRD5, RP11-173G21.1, NDUFAF4P1, LMX1B, CSPG4P13,
DNAJA1P1, RP11-373N24.2, RP11-147L13.7, OSBPL9P4, KIF12, HTR3E, ABHD17AP4, RP11-395L14.13, SBF1P1, RP11-101B14.1, RPS3AP25, OR11I1P, CDC37P1, SCRT2, AC009948.7, RP11-227D13.2, PRAMEF14, IHO1, RP11-313I2.13, ADAMTS17, NLRP6, SFRP5, VWA2, EDAR, GRK1,
CA15P2, MRGPRE, CICP13, EIF4BP3, RP11-433C9.3, CTD-3006G17.2, RP1-180M12.1, AC005539.2, MROH3P, RP5-981L23.2, USP17L22, GGTLC5P, ABCC12, ABCB11, ABHD17AP6, AGRP, GGT3P, PTCH1, DUSP8P1, ALOX12P2, C16orf82, MAP1LC3C, TPO, MPPED1, RP4-592A1.2,
OTOG, FAT3, USP17L20, ADAMTS3, TSHR, SLC25A45, PLEKHA7, GRID2IP, CCKBR, GGT1, ZNF705A, ADGRF3, HNRNPA1P10, WFIKKN2, DPRXP7, TUBB8P9, OR2B2, RAB1C, KRT8P38, RP11-359B20.1, GLI2, HNRNPA1P7, RP11-757F18.3, GCM2, NTRK3,
SSTR3, TPBGL, RP11-284B18.3, KHSRPP1, ELOA3BP, ARF4P3, USP17L16P, SIRPAP1, RP4-560B9.4, RP11-443I9.1, CDH22, RP11-529J17.1, PCDHB8, ANP32BP1, RP5-837M10.1, ZAN, CTD-2272D18.2, KALRN, LGR5, USP24P1, PCDHB5, CHCHD7, SETP20, LRRTM4, HK2P1,
RP11-73B2.6, EGLN1P1, OR2AG2, RPL7P15, RP11-758I14.2, TUBB8P4, HUNK, RPS6P22, ESRRAP2, KIR2DL3, PCDHGB1, DGKZP1, C19orf67, DUX4, MTATP6P7, ZNF209P, RP4-668E10.2, PCDH11X, SCN10A, RP11-527L4.9, LETM1P2, SMARCE1P3, RP11-248C1.3, PCDHB12, PLEKHG4B,
DCUN1D2, LHFPL1, CH17-140K24.8, SOSTDC1, ZNG1C, LDC1P, AHCYP2, KRT17P3, MYCBPAP, PRKX, MAGED4, BACH2, LHX2, EIF1P3, CTD-3214H19.4, PAQR5, CSRNP3, POM121L6P, RP11-302K17.3, VTA1P1, GAS2, SOX18, ZNF727, SHROOM2, TMEM25,
ZNF154, CHGA, SUPT20HL1, PCDHGA5, AC005534.6, JCHAINP1, CPNE6, AC012501.3, PCDHB9, RACK1, SYNPO2L, SGSM1, SLC6A12, LARP1BP1, FOLH1B, GLI1, RP11-76H14.2, AC139103.1, EEF1A1P12, RP11-12M9.3, MYH6, RP11-241J12.1, IL31RA, MFSD6L, ADAMTS20,
DOC2GP, CRYBA1, RPS4XP11, RP11-530N7.2, ADAMTS7P3, RP11-235E17.2, GPHA2, GALNT9, TSPEAR, AMER2, ARPC3P2, CCDC83, ZSCAN2, KRT8P36, CLDN19, EPO, BNC2, KRT18P52, TESMIN, GPR161, KCNJ4, ZNF713, TGM3, NOP56, CICP27
